Organism: Mus musculus
Source: Gene Ontology annotations
Aspect: biological process
Evidence codes: IBA biological aspect of ancestor; IEA electronic annotation; ISO sequence orthology; ISS sequence or structural similarity

Genes annotated directly (4):
- Dalrd3 (DALR anticodon binding domain containing 3): involved in, ISS; IBA; IEA; ISO
- Mettl6 (methyltransferase 6, methylcytidine): involved in, IEA; ISO
- Mettl8 (methyltransferase 8, methylcytidine): involved in, ISS; ISO
- Sars1 (seryl-tRNA synthetase 1): involved in, IEA; ISO

GO term: tRNA C3-cytosine methylation
The process whereby a cytosine in a tRNA is methylated at position 3 of the cytosine.
Identifier: GO:0106217
Parent terms: is a tRNA methylation
